Aplastic Anemia
Homo sapiens, miEAA, HMDD precursor

microRNAs (8):
- hsa-mir-126
- hsa-mir-1260b
- hsa-mir-145
- hsa-mir-146b
- hsa-mir-150
- hsa-mir-155
- hsa-mir-204
- hsa-mir-223
